Organism: Arabidopsis thaliana
Source: Gene Ontology annotations
Aspect: cellular component
Evidence codes: IBA biological aspect of ancestor; IEA electronic annotation; IGI genetic interaction

Genes annotated directly (4):
- CAK4 (CDK-activating kinase 4): part of, IEA
- CDKD1;1 (cyclin-dependent kinase D1;1): part of, IEA
- CDKD1;3 (cyclin-dependent kinase D1;3): part of, IEA
- GTF2H2: part of, IGI with SGD:S000003995 PMID:16623910

Genes annotated directly: part of, IBA (9):
AT3G61420, AT1G62886, AT4G17020, AT1G55750, AT4G30825, XPB1, AT1G18340, XPB2, AT1G12400

Further genes annotated to more specific terms (1):
CYCH;1

GO term: transcription factor TFIIH holo complex
A complex that is capable of kinase activity directed towards the C-terminal Domain (CTD) of the largest subunit of RNA polymerase II and is essential for initiation at RNA polymerase II promoters in vitro. It is composed of the core TFIIH complex and the TFIIK complex.
Identifier: GO:0005675
Synonyms: cyclin-dependent protein kinase activating kinase holoenzyme complex; holo TFIIH complex
Parent terms: is a nuclear cyclin-dependent protein kinase holoenzyme complex; is a carboxy-terminal domain protein kinase complex; is a RNA polymerase II transcription regulator complex; part of RNA polymerase II, holoenzyme
Child terms with annotated genes: core TFIIH complex portion of holo TFIIH complex (1); transcription factor TFIIK complex (4)
